hypotelorism
Homo sapiens, Harmonizome dataset HPO Gene-Disease Associations

Interpupillary distance less than 2 SD below the mean (alternatively, the appearance of an decreased interpupillary distance or closely spaced eyes). (Human Phenotype Ontology, HP_0000601)

Link: http://compbio.charite.de/hpoweb/showterm?id=HP:0000601
Set type: phenotype
Association: gene-phenotype associations by mapping disease genes to disease phenotypes
Measurement: association by data aggregation

Genes (37):
- ALDH18A1 (aldehyde dehydrogenase 18 family member A1)
- CDON (cell adhesion associated, oncogene regulated)
- DPM2 (dolichyl-phosphate mannosyltransferase subunit 2, regulatory)
- EPG5 (ectopic P-granules 5 autophagy tethering factor)
- EVC (EvC ciliary complex subunit 1)
- FAM111A (FAM111 trypsin like peptidase A)
- FGFR1 (fibroblast growth factor receptor 1)
- FREM1 (FRAS1 related extracellular matrix 1)
- GATA2 (GATA binding protein 2)
- GJA1 (gap junction protein alpha 1)
- GLI2 (GLI family zinc finger 2)
- GSC (goosecoid homeobox)
- IFT122 (intraflagellar transport 122)
- IFT43 (intraflagellar transport 43)
- KANSL1 (KAT8 regulatory NSL complex subunit 1)
- KCTD1 (potassium channel tetramerization domain containing 1)
- MKS1 (MKS transition zone complex subunit 1)
- NDP (norrin cystine knot growth factor NDP)
- NIN (ninein)
- NSUN2 (NOP2/Sun RNA methyltransferase 2)
- OPHN1 (oligophrenin 1)
- PROKR2 (prokineticin receptor 2)
- PTCH1 (patched 1)
- PYCR1 (pyrroline-5-carboxylate reductase 1)
- QARS
- RAB3GAP1 (RAB3 GTPase activating protein catalytic subunit 1)
- RAB3GAP2 (RAB3 GTPase activating non-catalytic protein subunit 2)
- RECQL4 (RecQ like helicase 4)
- SEPTIN9 (septin 9)
- SHH (sonic hedgehog signaling molecule)
- SIX3 (SIX homeobox 3)
- STIM1 (stromal interaction molecule 1)
- TGIF1 (TGFB induced factor homeobox 1)
- TRAPPC9 (trafficking protein particle complex subunit 9)
- WDR19 (WD repeat domain 19)
- WDR35 (WD repeat domain 35)
- ZIC2 (Zic family zinc finger 2)
